# desC neuron

Organism: Drosophila melanogaster
Source: Alliance of Genome Resources curated wild-type expression

Sensory neuron of the larval peripheral nervous system that innervates a dorsal external sense (des) organ. These neurons are found in the thoracic and abdominal segments, dorsal to desB and ventral to desD (Dambly-Chaudiere and Ghysen, 1986).

Genes expressed here (2):
- Root (Rootletin): (late embryonic stage, immunohistochemistry) PMID:26483560
- ct (cut): (embryonic stage 11, immunohistochemistry) PMID:1977661

Identifier: FBbt:00002001
Parent terms: is a larval intersegmental nerve sensory neuron; is a larval external sense organ sensory neuron
